Gene list: CEBPB 22108803 ChIP-Seq LS180 Human
Species: Homo sapiens
Database: Enrichr library ChEA 2022
Study: PMID:22108803
Set type: target genes near binding peaks of a transcription factor in ChIP experiments
Resource: https://maayanlab.cloud/chea3/

Genes (1565):
MTA2, RXFP1, PGM2, OR52I2, TAT, PAX9, RAET1G, SPATS2, HDAC11, PCDHGB3, RANGAP1, SPINK14, POU2F1, SIRAL2, DDR1, ACOX3, VPS25, ZDHHC16, FMO3, RASSF10, KDELR3, CEACAM18, SLC7A6, SLC43A3, CLK1,
SH2D4A, BHLHA15, CHCHD4, CAPS2, CD99, KIF26B, CXCL6, STMN4, RHBDL2, L1TD1, IRF2BP1, AOX1, RPL27A, ZNF613, THAP2, PEG10, PPRC1, PCDH1, TDRKH, PAX3, ZNF195, RHO, ZNF682, ZWINT, METAP1,
ATP2A1, ABCA6, ZNF57, PGBD3, KDM1B, TBC1D3F, TADA2B, HNF1A, KIDINS220, GPN2, OR1F1, LRRC14B, SAE1, ACP6, PRX, VAPA, SDC4, TMIGD2, ACAT1, PRDX5, TRAF7, NFX1, SLC22A10, AZGP1, PARK7,
RPLP2, PALB2, MORN4, TNFRSF6B, TOPORS, CAD, RBM15, HYAL1, SIGLEC8, B4GALT5, ENKUR, ANO2, KERA, EIF3CL, CPEB2, ZNF420, SERPINB8, VHL, CTSH, PPTC7, MAZ, TMCC2, ZMYM2, OR10H2, OR6C75,
LGALS14, STAT4, BLM, POTED, DUSP5, CCNDBP1, ANXA2, HOXA4, TMEM219, TTPAL, FBLIM1, DAB2, ERRFI1, YEATS2, CCDC70, GPR52, RANBP1, CD4, HABP4, FTH1, WIPI2, AAK1, OST4, WDR6, CHD5,
VTI1B, GPR84, TRIM9, HEG1, METTL3, CDK6, PFDN1, CAPN9, NAGPA, CDK5RAP1, HOXC13, RPS6KB2, GPHA2, SLC22A5, ERH, OR4D6, FNBP1L, CEBPB, SERPINB9, BEST3, ALAS2, SUPT16H, HMGA2, TBXAS1, SETD5,
FRAT1, RASGRP1, ITGAX, NCAM1, SERTAD1, GLTP, ITGA9, RPAP2, PAQR7, ZFAND2A, RIPK1, ANTXR2, NET1, QPCTL, YTHDC1, FAS, SRCAP, ZBTB24, KLHL38, DACH1, BAZ2A, KIAA0586, DNASE1L3, SERAC1, REL,
PYY, UMODL1, SPNS3, PTP4A1, GFM1, MAPK13, VWA2, TNFRSF13B, PIAS4, MSTN, PRSS35, TUBGCP3, TXNDC8, PRDM1, KLK13, LCE2C, ABLIM1, IMPA2, BAG4, ANK3, GRAP, COPS3, ADAM32, PAQR4, UBE2V1,
ERC2, RHAG, SRPRB, ACP1, BRD10, ICAM2, SMPD3, HAUS6, ANO10, CABP5, CCK, L2HGDH, HSPH1, OR2D2, FCGR3A, CHN2, GRIA2, ATP2B1, NHP2, HPGD, FMO2, GMNN, KCTD6, BAZ1A, SMCP,
ZSWIM6, CPSF4L, NBPF1, GPR183, EBF2, HBS1L, APEH, ZNF835, SLAMF1, ADIPOR2, CGNL1, FOXA3, FABP2, TET3, RFX7, HSD17B4, RCC1, HAPLN4, TANK, URM1, OSBP, MSMP, ARL4A, ALKBH2, TNFSF13B,
NFE2L3, PRSS33, DERA, MRPS21, OR2F1, ACSL1, UBAP1, GAL3ST1, LIX1L, YWHAZ, SEMA6A, WNT5B, TMEM82, THUMPD3, SNTB1, TTLL11, UBE2V2, ADAM33, MLH3, PRR22, SLC6A20, ARMC2, PTMS, NBPF6, ZNF582,
MINPP1, CTBP2, TPCN2, FAM169A, VAV3, MRPL28, GJD3, C3, KCNC3, GHSR, CAST, EXOC6, CDK5, TFCP2, CDC25B, MST1R, IFNG, KCNJ8, SHISA4, VPS4A, DKK3, EGFR, TTLL1, PDP1, WDR41,
XKR5, HRH1, SLC37A3, TMCO4, ZNF534, SLC22A15, SMOC2, SLC39A3, FBXO2, ACTL9, ABHD6, SHC3, ENAM, SRGN, ARSJ, PLA2G2D, CCNI, CHADL, NOSTRIN, ANAPC4, SLC44A2, SNN, LRRC8C, APOM, TMEM50B,
SAR1A, MDFI, MYLK2, COL4A4, SH3RF2, NKAIN3, IL17A, FAM181B, ZNF564, TET1, NKPD1, SLC25A42, ZNF782, PPIB, SLC10A4, EIF4H, MYSM1, MICAL2, ZNF407, PRDM9, ZNF677, PMPCA, WNT10A, ERI2, ZMYM6,
ABCG8, ACVR1C, FCGR3B, LRRC15, AP3B2, YTHDC2, TMEM144, SLC25A44, SHROOM3, HRG, CLIC4, CD84, PAQR9, APOL6, CCL28, ANKRD22, KCTD4, CIB4, YAP1, DNA2, IYD, IL22RA1, CBR1, ZPBP2, IRF1,
IGSF10, MAP7D1, RAB3A, ZNF711, ERAP1, RAB38, RPH3AL, NIPAL1, SIT1, ZC3H4, PARP1, GPR17, LCN9, RAB40C, PLEKHH1, SLC2A7, CLDN4, PIK3C2A, PANK1, SLCO1A2, DDX56, LIMD2, NAPA, MRAP, CDRT4,
FYN, AMELX, TTF2, SAMD12, DIP2B, YBX1, HIGD1A, KRT20, ATP6V0A1, MRPS16, FHL2, FIGNL2, RTKN, CDK8, MYOZ1, ZNF609, ENDOU, ALKBH3, ANKRD44, FGF19, USP30, RBBP6, MBIP, OR1N2, ASAH2,
OR4Q3, ALB, KIAA1549, NINJ2, MYL5, IL20RA, KCNK5, FUT2, SDR9C7, RBM44, ALOXE3, PRRT1, DDX23, IGFN1, NDUFB6, MRPL55, FZD9, UGGT2, PSMD3, ROCK1, MGRN1, ZBTB41, JOSD2, SYNC, CFLAR,
LRRC28, ST6GALNAC2, ZNF556, BLNK, SNX24, GPR37L1, TRUB1, BDH2, PHF2, VPS18, ACVR1B, ZNF91, CSRP3, EIF5A2, GUSB, ELOVL7, FAM168B, EYA2, DPY19L1, CYP4F2, FOXS1, HIVEP3, ZNF217, MCOLN2, RPS6KA3,
TPRA1, GPR153, IER3IP1, SPC24, VPS26A, NSMCE4A, POGK, CHRNA3, MAGOHB, ALOX12, LALBA, SNX20, UBAC2, FEN1, MRPS27, CALM3, BNIP3L, KAT2B, ASB10, TRH, GPX4, ITSN2, CD3E, TF, FCAR,
NSMCE1, SARNP, GPR18, LCP1, KCNJ5, ANKRD6, MDFIC, PMCH, ACTBL2, ZNF470, UBAC1, PLXND1, SLC7A8, PURB, PPIL4, GLOD5, OR5A1, TMC7, CHST7, FANCE, OR10H4, GDPD3, OR5A2, TM9SF3, DND1,
AMIGO2, BTBD3, KRT72, SYMPK, MED13L, CYP26A1, HIP1, BMP4, F12, SLC26A3, PLCG1, ILDR2, CBLN1, DNAH2, RUFY1, ECT2, GOT1, LETM1, GLRX5, GPCPD1, WT1, PVR, CXCL2, DHX15, HRCT1,
ADH7, DDX1, LRP1B, PTPDC1, PSD4, FAM174A, DDI2, PALM, RNF157, CEP68, TBK1, EBI3, ELOVL6, PACS1, RSF1, WDSUB1, PEX7, BCKDK, CHI3L1, HTRA4, PIK3C2B, OR10Q1, SACK1F, LTBP3, ZBTB47,
DDX25, FAM53B, PLB1, AFF3, AP1M2, NTSR2, HNRNPM, MAP1S, ALG6, CRNN, AKR1B15, HIBCH, MPND, OSR1, RFC4, D2HGDH, COL16A1, NPY, GPR27, ESR2, AKR1C1, RAD51AP2, KLRB1, GPAM, F5,
TTC36, WWC1, DDX50, FLT3LG, ADAMTS20, TMEM140, XRCC1, PRB2, FITM2, FBXO38, PF4, STMN1, GNB3, RNF186, SSX2IP, CD276, NPPA, FGL1, EIF4EBP1, DDX17, ZNF639, MAN1A1, PRSS16, NEUROG2, TAAR1,
E2F8, RPS16, DUSP14, AGR2, FLI1, TCTN2, DDX46, NIPAL2, ETV4, RALGDS, FBXO6, TNFSF14, PGS1, GDF9, SPAG8, GPRC5A, KRT35, JPH3, OIP5, PEX5L, NQO2, WDR19, DPYSL2, PATE1, CSF1R,
OR6Y1, STAMBPL1, ZNF317, STRBP, HSP90AA1, ZMAT2, HLF, SPATA24, HNF4A, ZNF146, NXPH4, MYO1C, SEC23IP, CYP4F11, CDK19, TMEM9, CLDN22, SLC34A1, DNAJB14, TEX10, YTHDF3, MMP24, SPDYA, MAP3K14, MAF,
CRYAB, PAPSS2, SERP2, APPL2, LENG8, FOXP1, ZMYM4, FAM3D, PPIL6, UCP2, LYZL6, HOXC9, RBM27, ANKS1B, ST8SIA5, SNRPD2, IAH1, VASN, CA14, GRAMD1C, RPS6KA5, SULT6B1, ITPKC, EPGN, LYSMD3,
NRXN2, PPARGC1B, DUSP4, SDC1, FER, ORAI1, GGTA1, ZNF684, ZNF248, DNAJC9, RAPSN, CTRB2, MICAL1, GRIN2D, NVL, FBXW7, MMADHC, CST7, SCGB3A2, FOXO3B, ZNF426, ETS1, TRAPPC3, PODNL1, LMBR1L,
MMP2, DCTN4, TOMM5, TTC32, ABCD4, APOC1, SMARCAD1, PGPEP1L, TRIM33, FLT1, UQCR11, HTR3E, MBTPS1, SLC9A3, DRC2, SLC26A1, KRT31, TAAR6, ALDH4A1, NIPSNAP3A, CHRNA5, IKZF4, LMTK2, CA6, PADI4,
ING3, CCDC69, ISCA2, NLRC3, TMCC1, SGCD, PELI2, ODF2L, ACTR2, LAT2, RSRC1, GHRHR, DENND2D, TMEFF2, ZNF577, BCL2L11, HES7, DYTN, USP38, SMCR8, PPP1R12A, FRG2, ITK, HINT3, SLC22A25,
OPA3, LCAT, OXA1L, MEIS1, ZNF512, HAGH, GBE1, VILL, FOXRED2, B9D1, KCNJ6, SEMG1, RGP1, OR6C70, KCNJ14, SEC24A, TFR2, RNF11, DENND4A, TPSD1, PRSS3, TRIM34, HBA2, PIP, FASTKD5,
NOX1, NAF1, PDHB, EN1, MPHOSPH10, GNB1, XRN1, DYM, GDF10, CHMP7, LAMA5, SIAH2, VPS8, BOC, SYTL3, VWA3B, CDC42, CREBL2, UBL4B, FOXB1, ESPNL, UQCRQ, OTOP3, SCEL, CFTR,
NAGK, MRPS35, SERPINB10, CALML3, ISYNA1, STK38L, ITGA6, TRAPPC5, MOGAT1, NOD1, IL1R2, USP35, TBC1D8, EHF, DNAJA2, ZDHHC14, GAPDH, GABRR3, UBASH3A, LINGO4, PTPN13, FAM25C, BIN1, TTYH2, KRT10,
LGALS1, STAM2, ADCY9, IFIT1B, SLC18A2, MYOM3, HELB, MYH6, SETBP1, SMARCE1, ATG4D, NADK, JPH2, GPC6, MYL6B, CAPN13, KEL, LSM3, ITGBL1, ZWILCH, LPIN2, PTPRE, CELSR3, SPP2, TTC17,
DSC3, LRRTM3, ALOX12B, PIGM, RNF19A, CLCNKA, ZNF655, PHLDB3, RAP1GAP, NCOR2, UGT2B11, HEXB, UBE2R2, RSPRY1, ENTPD6, LYPD5, SAXO6, SH2B3, NME3, NPNT, CHCHD5, SYT2, PLEKHF2, RNF215, SLC25A20,
ASPM, DNASE1L1, MYCN, LCOR, SNTA1, LGALS9C, COX7A2, HES5, GCDH, PANK3, LOXL3, NKAIN1, FCRL2, GRB14, CXCR5, STAP2, CLCA4, SLC43A2, NDST2, AQP6, CMTM7, MT3, ACSL5, ORMDL3, TMEM41B,
TP53I13, ZP4, TBC1D12, MEIS2, GJB5, MAP7, TAF8, CCDC34, OGDH, ELMOD1, ASL, COPG2, RPL31, ARHGAP17, RHOBTB3, PXN, RPP14, BTC, IL27, IFNA8, TBC1D20, DHX9, MUC4, PRPSAP1, TUBA8,
FUT4, ESYT3, SELP, DSTYK, GATA4, ENTPD4, ABHD3, DAO, TMEM45B, SLAMF6, RFC2, LZTS1, EHD1, VPS54, MRAS, AAMP, PTPRF, DDB2, DSPP, MC5R, MED24, TEX14, SP6, FOXD4L6, DEK,
TMEM170B, RHOH, SYT7, STAR, SACK1G, GPATCH2, VPS29, FEM1A, RPL3L, DYNLL2, TFF3, SLC29A1, OSGIN1, ZC3H12A, LYPD3, PRTG, NUP54, MAX, NUP85, DDX28, UCN, ZNF573, CHRAC1, S100A8, NFU1,
RBM33, PARVG, AP1B1, KRT32, ARHGAP8, HOXA2, TTC7B, TEK, PPP2R5E, HSPB1, LRP6, PLCH2, ATP10B, CPNE5, PRTFDC1, TLR8, UBE2J1, SCP2, CCNH, AGR3, POLR2J2, PLSCR1, PPFIBP1, LMX1B, ATG2A,
COBL, CCDC8, USP48, TAX1BP3, DRD4, VSTM2L, UCP1, CNPY1, ZNF80, TRIM61, ZNF625, ANGPTL2, PPM1H, STOML3, SOX12, NAA15, CLDN23, GSTM3, HTR3B, ACER3, LEPROTL1, USP20, TTC7A, KDM2B, PPP2R5C,
ZNF134, UGT2B28, OR51G2, TMEM220, SETX, ASB13, NFE2L2, HPGDS, RNF41, SATB1, IFI27L1, STAT1, RSPH10B, RAC2, CHMP1B, MFSD1, IQUB, TECPR1, SLC17A7, NIPAL3, SH3PXD2A, SLC38A3, IPO8, FUT3, DPY19L4,
TMEM17, MYH8, TXNDC5, CD177, NCOA6, LIN28A, WDR87, TIMP4, ZNF880, CFHR2, SPOCK3, OR4K17, AGFG1, GOT1L1, CYP3A4, MAL, CLDN9, ZC3H10, TTN, RRM2, CCDC50, PDPN, PDGFD, TTF1, SKI,
AGBL2, TUBB, USP4, STK38, KRT33A, ZDHHC17, FBRS, KIF16B, TFF2, CACNB3, CLCC1, GPR32, CHRFAM7A, TMCO1, CELA1, NIPSNAP1, DTX2, OCLN, RHEBL1, ANO1, PPP1R12B, FAM43A, PDCL2, NOTCH3, YTHDF1,
MUSK, ZBTB7B, NEFH, GPR87, TCF4, MESP1, ARFGAP2, TNS1, MRPL1, GPR20, PPP2R2A, KIF2A, ZC3H7A, TNFAIP8, IDI1, MDH1, ARHGEF3, FOXB2, PLGLB2, KLF4, SUV39H2, HYDIN, TCEAL5, PPWD1, AKAP7,
EEF1A1, KPNB1, PLEKHO2, DUS3L, BHLHE41, AKR1C2, BTBD2, JRKL, PTTG2, CD200R1, STARD3, HMGCL, POU5F1B, DAPP1, GOLGA6D, TBC1D1, RAD54L, IL12RB2, SNRPG, PIGL, AGBL3, SNAPC1, CDH24, PAFAH2, PARP16,
FKBP8, HAUS4, SETD3, LPXN, PDXDC1, CAPN8, ZNF839, LPIN1, SULT1A2, TTC16, PRSS41, STAMBP, AGTPBP1, CBS, WDR18, HSD17B13, TMEM223, HOXA6, DYNC2LI1, SLC29A2, PKD1L2, LAIR1, GRINA, JARID2, TCAP,
TMEM117, SERPINA5, RAB5B, DNAJA1, OR2AG1, LYZ, LCN12, ZG16, SYNJ2BP, LNX2, STOX2, PER1, FANCF, DDX42, SLC10A1, CIDEC, PKDCC, SREBF1, DENND4C, ZNF648, RAPGEF2, CLIC5, NSUN6, CNN2, CD74,
KPNA5, CTNNB1, VCAN, MPV17L2, EVX1, CDH5, CREM, PTPRO, ATM, LAPTM4B, PRKCA, SLC35E1, NAPG, EIF3L, SPATA2, MCM8, SYNGR4, AZIN1, CCDC158, BRF2, TNFAIP1, ECSCR, TCEA3, TANC1, INS,
MSC, EPOR, ZNF211, CCL26, CHPT1, NAE1, ZNF202, FCER1A, CASQ2, MLH1, FAM9C, SAMM50, PHF20L1, AP4M1, ZNF615, ABCA8, S1PR5, EREG, GRAPL, USP40, MARVELD1, HOMEZ, MAK, RETSAT, DCHS1,
ARHGEF37, TNIP1, SSC5D, ZNF575, ACSM3, TIMM13, DGKK, NDFIP2, GDF11, OR51S1, FCGR1A, DCAF5, RPL22L1, KANK2, ART3, CCAR1, ANKHD1, SMTN, OR5C1, IFIT3, TOM1, RGS12, KRTAP24-1, DACT1, STXBP2,
PCTP, SFTPB, PDSS2, NCSTN, CA11, HOXA1, RSPO1, PPP1R2, TNIP2, STK11, SERPINA4, TNRC6B, SLC9A8, DUSP26, MICB, FOXN4, IGF2BP2, FAM131C, USP12, CEBPA, UGT2A3, NMI, IL12A, EPB41L2, EMCN,
TRIM37, BBS7, TMEM81, OR10V1, OR6C76, NPVF, TGOLN2, SF3B1, ZNF224, CBX7, GEM, VTI1A, SIGLEC5, ERAP2, ABCD3, SLC30A9, ST6GALNAC6, CKAP5, RHPN1, WNT4, TMEM214, MRGPRX2, PRR11, SERPINA6, ABLIM2,
DNAH1, UBB, SLC15A2, SLC25A12, CCDC33, HSPA9, SETMAR, HORMAD1, RLF, VWC2L, TRAPPC1, SH3BP1, TRMT11, ZNF284, GHITM, GNG12, CPEB3, OR4M1, ANKRD13D, CDH11, CYP27C1, IMPG2, WTAP, SPINT3, MAP3K11,
TGFBR2, ATXN3, TEAD3, CCDC73, SP3, HECTD1, LAPTM4A, SHISA7, MGST2, ARHGAP21, RHCG, LIMA1, ARHGAP27, FCRL5, PLAA, SERPINB2, DTNB, PLAT, PGPEP1, BRIP1, PCGF6, ELN, POLG, THAP4, SUCLG1,
ALPL, ACAP3, CLNK, ADAMTSL3, GAPT, HSD3B1, OR2A4, GIMAP5, PDCD6, DDX27, KRT84, SLC39A14, LCN2, PTAFR, HPS1, MYH4, NANOG, PPP5C, DDX3X, AGAP3, TNFRSF9, SLC45A3, CD2BP2, SLC45A4, SCARB2,
STK39, CUZD1, KLF1, G0S2, SEMA5B, CD44, PILRA, CD9, ZNF675, GPR82, COL7A1, LIPA, FAM193A, PTK7, NAB1, NMS, AKAP1, OR7G2, CNRIP1, PKMYT1, PES1, HDAC2, OR51A2, IGFL3, LHX5,
ARL5B, PNKP, BBS1, OR2Y1, MANSC1, TLR7, DAPL1, EML4, OR8S1, SGSM2, RNF38, PRKAG3, ALDH2, SLC35A5, POLA2, ZNF280A, ZNF587, TEAD1, FBLL1, SCGB1D1, VTA1, C1QTNF3, GOSR2, TCF23, PPIL3,
NRSN2, PRSS38, RPL5, SYAP1, RALBP1, RNF212, TGIF1, SPR, MYLK4, FCRL6, GADD45B, CMPK1, PIGV, HOXA5, OR5B17, TNIK, PDE4C, LRGUK, CAT, CELA2B, ZP2, ICA1, HCRTR1, PTBP1, CDC7,
FBXL15, APAF1, ALOX15, ERGIC1, RAB11A, SPTBN2, EIF3G, GANAB, DUSP10, GTF2B, APOD, GRK6, TMEM79, UGT1A10, ADORA2B, RBM19, TMC4, PPP1R8, TACSTD2, ESYT1, CPA2, SNED1, LPO, IRAK2, BLCAP,
HSPA1L, SYNRG, HSPB7, OVGP1, RTN2, PCSK1N, IL15, STK32C, BCL11B, AKR1B10, KPNA7, IFFO2, FRMD3, GJA10, KLK15, IL21R, SLC25A18, HSD17B7, BMP2K, TIE1, SLC30A3, CAPN1, MTDH, B3GNT6, LMNB2,
EFHC1, TNFRSF11B, MRPL21, OR6C65, SCN9A, FMO1, HADH, NFIB, ING2, PRPF3, DUSP11, FBXO10, CDH20, BBS4, WDR88
